rno-miR-19b-2-5p
Rattus norvegicus, miRDB v6.0

Method: targets predicted by MirTarget, scored from 50 to 100; a score above 80 is most likely real

Predicted targets, score 80 to 90 (47):
Agfg1, Ajap1, Aoc3, Armc8, Arpc5, C16h13orf46, Calcr, Ccdc127, Cdc25c, Cdcp1, Cdh2, Cert1, Dhx33, Diaph3, Edn1, Gata4, Gbe1, Hdgfl3, Hnrnpr, Hspb8, Iqcf3, Jph3, Kcnd2, Nexmif, Pdcd6ip,
Pex11a, Pik3ca, Ppm1b, Ptprj, Pum2, Rab5b, Scamp1, Slc22a5, Slc2a12, Slc44a1, Slc5a3, Slc7a7, Stard4, Tacr1, Thap11, Trappc8, Ube2r2, Ugt2b1, Unc5c, Xkr4, Yipf7, Zfp354a

Predicted targets, score 90 to 100 (21):
- Caprin1 (cell cycle associated protein 1)
- Cnot7 (CCR4-NOT transcription complex, subunit 7)
- Ednrb (endothelin receptor type B)
- Eif4g2 (eukaryotic translation initiation factor 4, gamma 2)
- Elovl6 (ELOVL fatty acid elongase 6)
- Fgf13 (fibroblast growth factor 13)
- Gabpa (GA binding protein transcription factor subunit alpha)
- Ghr (growth hormone receptor)
- Glul (glutamate-ammonia ligase)
- Gria2 (glutamate ionotropic receptor AMPA type subunit 2)
- Grid2 (glutamate ionotropic receptor delta type subunit 2)
- Ndn (necdin, MAGE family member)
- Ndrg4 (NDRG family member 4)
- Nox1 (NADPH oxidase 1)
- Phf20l1 (PHD finger protein 20-like 1)
- Ptpn4 (protein tyrosine phosphatase, non-receptor type 4)
- Slc6a8 (solute carrier family 6 member 8)
- Tnrc6b (trinucleotide repeat containing adaptor 6B)
- Wwp1 (WW domain containing E3 ubiquitin protein ligase 1)
- Xkr6 (XK related 6)
- Zdhhc17 (zDHHC palmitoyltransferase 17)

Transcript models since retired from RefSeq, score 80 or more (2):
- NM_147142
- NM_001106635
